UDP-glucose 6-dehydrogenase activity
Xenopus laevis, Gene Ontology annotations

Catalysis of the reaction: H2O + 2 NAD+ + UDP-alpha-D-glucose = 3 H+ + 2 NADH + UDP-alpha-D-glucuronate.

Identifier: GO:0003979
Parent terms: is a oxidoreductase activity, acting on the CH-OH group of donors, NAD or NADP as acceptor
Aspect: molecular function
Evidence codes: IEA electronic annotation

Genes annotated directly (3):
- ugdhl.L (UDP-glucose dehydrogenase like L homeolog): enables, IEA
- ugdh.L (UDP-glucose 6-dehydrogenase L homeolog): enables, IEA
- ugdh.S (UDP-glucose 6-dehydrogenase S homeolog): enables, IEA
